# spectrin binding

Organism: Mus musculus
Source: Gene Ontology annotations
Aspect: molecular function
Evidence codes: IBA biological aspect of ancestor; IDA direct assay; IEA electronic annotation; IPI physical interaction; ISO sequence orthology; ISS sequence or structural similarity

Binding to spectrin, a protein that is the major constituent of the erythrocyte cytoskeletal network. It associates with band 4.1 (see band protein) and actin to form the cytoskeletal superstructure of the erythrocyte plasma membrane. It is composed of nonhomologous chains, alpha and beta, which aggregate side-to-side in an antiparallel fashion to form dimers, tetramers, and higher polymers.

Genes annotated directly (26):
- Epb41l2 (erythrocyte membrane protein band 4.1 like 2): enables, IDA (has input Sptbn5) PMID:18796539; ISS PMID:11274145
- Ptprc (protein tyrosine phosphatase receptor type C): enables, IEA; ISO
- Ank3 (ankyrin 3, epithelial): enables, ISS; ISO
- Add2 (adducin 2): enables, IEA; ISO
- Sptan1 (spectrin alpha, non-erythrocytic 1): enables, IDA (has input Sptbn5) PMID:18796539; IPI with Sptbn5 (has input Sptbn5) PMID:18796539; IEA; ISO PMID:23704327
- Slc26a5 (solute carrier family 26, member 5): enables, IDA (occurs in organ of Corti; has input Sptbn5) PMID:18796539
- Camsap1 (calmodulin regulated spectrin-associated protein 1): enables, IEA; ISS; ISO
- Camsap2 (calmodulin regulated spectrin-associated protein family, member 2): enables, IEA
- Kif3a (kinesin family member 3A): enables, ISO PMID:23704327
- Sptbn5 (spectrin beta, non-erythrocytic 5): enables, IPI with Sptan1 (has input Sptan1) PMID:18796539; IEA; ISO PMID:23704327
- Ush1g (USH1 protein network component sans): enables, IEA; ISO PMID:23704327
- Sag (S-antigen, retina and pineal gland (arrestin)): enables, IEA; ISO PMID:23704327
- Dctn2 (dynactin 2): enables, IEA; ISO PMID:23704327
- Rho (rhodopsin): enables, ISO PMID:23704327
- Myo10 (myosin X): enables, IEA; ISO PMID:23704327
- Dync1i1 (dynein cytoplasmic 1 intermediate chain 1): enables, IEA; ISO PMID:23704327
- Camsap3 (calmodulin regulated spectrin-associated protein family, member 3): enables, IEA
- Epb41 (erythrocyte membrane protein band 4.1): enables, ISS PMID:11274145; ISO PMID:23704327
- Myo7a (myosin VIIA): enables, IEA; ISO PMID:23704327
- Pde6g (phosphodiesterase 6G, cGMP-specific, rod, gamma): enables, IEA; ISO PMID:23704327
- Sptbn4 (spectrin beta, non-erythrocytic 4): enables, IDA (occurs in heart) PMID:20877009
- Dmtn (dematin actin binding protein): enables, ISS; IEA; ISO
- Gnb1 (guanine nucleotide binding protein (G protein), beta 1): enables, ISO PMID:23704327
- Gnb3 (guanine nucleotide binding protein (G protein), beta 3): enables, IEA; ISO PMID:23704327
- Ush1c (USH1 protein network component harmonin): enables, ISO PMID:23704327
- Ank1 (ankyrin 1, erythroid): enables, IBA; ISO

Genes annotated directly: enables, ISO (7):
- Ptprn (protein tyrosine phosphatase receptor type N)
- Gbp2 (guanylate binding protein 2)
- Add1 (adducin 1)
- Nphs1 (nephrosis 1, nephrin)
- Ank2 (ankyrin 2, brain)
- Unc13a (unc-13 homolog A)
- Gbp2b (guanylate binding protein 2b)

Identifier: GO:0030507
Parent terms: is a cytoskeletal protein binding; is a protein-containing complex binding
